# canonical inflammasome complex (GO:0061702)

Organism: Homo sapiens
Source: miEAA, GO Annotations indirect mature

microRNAs (140):
hsa-miR-1-3p, hsa-miR-1225-3p, hsa-miR-1227-3p, hsa-miR-1233-3p, hsa-miR-1233-5p, hsa-miR-1236-3p, hsa-miR-124-3p, hsa-miR-1251-3p, hsa-miR-1266-5p, hsa-miR-1277-5p, hsa-miR-1281, hsa-miR-1293, hsa-miR-1303, hsa-miR-1304-5p, hsa-miR-130b-5p, hsa-miR-145-5p, hsa-miR-17-3p, hsa-miR-190a-3p, hsa-miR-1915-3p, hsa-miR-193b-5p, hsa-miR-202-5p, hsa-miR-221-3p, hsa-miR-2276-5p, hsa-miR-2467-5p, hsa-miR-25-3p,
hsa-miR-3125, hsa-miR-3135b, hsa-miR-3160-5p, hsa-miR-3180-5p, hsa-miR-3183, hsa-miR-3188, hsa-miR-32-5p, hsa-miR-335-5p, hsa-miR-337-3p, hsa-miR-338-3p, hsa-miR-34a-5p, hsa-miR-363-3p, hsa-miR-363-5p, hsa-miR-3652, hsa-miR-3659, hsa-miR-3664-3p, hsa-miR-367-3p, hsa-miR-374b-3p, hsa-miR-3916, hsa-miR-3922-5p, hsa-miR-3975, hsa-miR-412-3p, hsa-miR-4252, hsa-miR-4265, hsa-miR-4296,
hsa-miR-4322, hsa-miR-4325, hsa-miR-4430, hsa-miR-4433a-3p, hsa-miR-4469, hsa-miR-4476, hsa-miR-4483, hsa-miR-4486, hsa-miR-450b-5p, hsa-miR-4518, hsa-miR-4530, hsa-miR-4537, hsa-miR-455-3p, hsa-miR-4648, hsa-miR-4649-5p, hsa-miR-4654, hsa-miR-4659a-3p, hsa-miR-4659b-3p, hsa-miR-4691-5p, hsa-miR-4712-3p, hsa-miR-4723-3p, hsa-miR-4753-3p, hsa-miR-4753-5p, hsa-miR-4768-3p, hsa-miR-4769-5p,
hsa-miR-4778-3p, hsa-miR-4793-3p, hsa-miR-485-5p, hsa-miR-5011-5p, hsa-miR-508-5p, hsa-miR-5186, hsa-miR-518a-5p, hsa-miR-5193, hsa-miR-520a-5p, hsa-miR-525-5p, hsa-miR-527, hsa-miR-548aw, hsa-miR-550b-2-5p, hsa-miR-5586-3p, hsa-miR-561-5p, hsa-miR-5682, hsa-miR-585-5p, hsa-miR-627-3p, hsa-miR-642a-5p, hsa-miR-6499-3p, hsa-miR-6500-3p, hsa-miR-6512-3p, hsa-miR-6515-3p, hsa-miR-6516-5p, hsa-miR-660-3p,
hsa-miR-661, hsa-miR-6720-5p, hsa-miR-6729-5p, hsa-miR-6745, hsa-miR-6748-5p, hsa-miR-6749-3p, hsa-miR-6754-3p, hsa-miR-6756-5p, hsa-miR-6759-5p, hsa-miR-676-5p, hsa-miR-6764-5p, hsa-miR-6765-5p, hsa-miR-6766-5p, hsa-miR-6769a-5p, hsa-miR-6769b-3p, hsa-miR-6769b-5p, hsa-miR-6778-5p, hsa-miR-6792-3p, hsa-miR-6796-5p, hsa-miR-6807-5p, hsa-miR-6837-3p, hsa-miR-6849-3p, hsa-miR-6859-5p, hsa-miR-6875-3p, hsa-miR-6876-5p,
hsa-miR-6880-5p, hsa-miR-6884-5p, hsa-miR-6892-3p, hsa-miR-6894-5p, hsa-miR-7111-3p, hsa-miR-7154-3p, hsa-miR-765, hsa-miR-766-3p, hsa-miR-766-5p, hsa-miR-767-5p, hsa-miR-7703, hsa-miR-877-3p, hsa-miR-92a-3p, hsa-miR-92b-3p, hsa-miR-939-3p
